# HIST1H4A

Organism: Homo sapiens
Source: miEAA, miRTarBase mature

microRNAs (1):
- hsa-miR-34a-5p
